PMC7953864 F6
Homo sapiens, Enrichr library PFOCR Pathways 2023

Study: PMC7953864
Set type: genes read from a pathway figure of a published paper
Resource: https://pfocr.wikipathways.org/

Genes (15):
TRF, SRC, NPY, JUN, JUND, CILK1, LTA, CYCS, SYK, KDR, MTOR, TF, NGF, FAS, CBL
